Organism: Danio rerio
Source: Alliance of Genome Resources curated wild-type expression
Aspect: zebrafish anatomy

Genes expressed here (13):
- cav1 (caveolin 1): (Larval:Protruding-mouth, RNA in situ) PMID:17148682
- cdh5 (cadherin 5): (Pharyngula:Prim-5, RNA in situ) PMID:16719917; (Hatching:Long-pec, RNA in situ) PMID:16719917
- crip2 (cysteine rich protein 2): (Pharyngula:High-pec, RNA in situ) PMID:24823359
- etsrp (ETS1-related protein): (Pharyngula:Prim-25, RNA in situ) PMID:24161929; (Pharyngula:Prim-25, RNA in situ) PMID:28746880; 1 more
- kdrl (kinase insert domain receptor like): (Segmentation:14-19 somites, RNA in situ) PMID:10433904; (Hatching:Long-pec, RNA in situ) PMID:23008514; 7 more
- nkx2-5 (NK2 homeobox 5): (Pharyngula:Prim-25, RNA in situ) PMID:24161929; (Pharyngula:Prim-5, RNA in situ) PMID:24161929; 2 more
- pglyrp2 (peptidoglycan recognition protein 2): (Adult, immunohistochemistry) PMID:17892854
- pglyrp5 (peptidoglycan recognition protein 5): (Adult, immunohistochemistry) PMID:17892854
- pglyrp6 (peptidoglycan recognition protein 6): (Adult, immunohistochemistry) PMID:17892854
- stab2 (stabilin 2): (Hatching:Long-pec, RNA in situ) PMID:19504456; (Pharyngula:Prim-25, RNA in situ) PMID:19504456
- tal1 (T-cell acute lymphocytic leukemia 1): (Pharyngula:Prim-15, RNA in situ) PMID:24161929; (Pharyngula:Prim-25, RNA in situ) PMID:24161929
- tie1 (tyrosine kinase with immunoglobulin-like and EGF-like domains 1): (Pharyngula:Prim-15, RNA in situ) PMID:24161929; (Pharyngula:Prim-25, RNA in situ) PMID:28746880; 2 more
- twist2 (twist2): (Pharyngula:Prim-25, RNA in situ) PMID:17685477

Further genes annotated to more specific terms (36):
- acvrl1 (activin A receptor like type 1)
- arnt2 (aryl hydrocarbon receptor nuclear translocator 2)
- bmper (BMP binding endothelial regulator)
- cald1b (caldesmon 1b)
- ccl33.2 (chemokine (C-C motif) ligand 33, duplicate 2)
- cd248b (CD248 molecule, endosialin b)
- col15a1b (collagen, type XV, alpha 1b)
- col18a1a (collagen type XVIII alpha 1 chain a)
- col4a1 (collagen, type IV, alpha 1)
- col4a2 (collagen, type IV, alpha 2)
- cxcr4a (C-X-C motif chemokine receptor 4a)
- dll4 (delta like canonical Notch ligand 4)
- edn1 (endothelin 1)
- efnb2a (ephrin B2a)
- erg (ETS transcription factor ERG)
- esama (endothelial cell adhesion molecule a)
- fgfr3 (fibroblast growth factor receptor 3)
- flt1 (fms related receptor tyrosine kinase 1)
- grk5 (G protein-coupled receptor kinase 5)
- hey2 (hes related family bHLH transcription factor with YRPW motif 2)
- iqgap2 (IQ motif containing GTPase activating protein 2)
- klf2a (KLF transcription factor 2a)
- mir126a (microRNA 126a)
- myl9a (myosin, light chain 9a, regulatory)
- myod1 (myogenic differentiation 1)
- ntn4 (netrin 4)
- pdlim2 (PDZ and LIM domain 2 (mystique))
- pdlim3a (PDZ and LIM domain 3a)
- ptprb (protein tyrosine phosphatase receptor type b)
- slc2a1a (solute carrier family 2 member 1a)
- smad1 (SMAD family member 1)
- sox7 (SRY-box transcription factor 7)
- stat4 (signal transducer and activator of transcription 4)
- tcf21 (transcription factor 21)
- tek (TEK tyrosine kinase, endothelial)
- yrk (Yes-related kinase)

Structure: pharyngeal vasculature
Is an interconnected tubular multi-tissue structure that contains fluid that is actively transported around the pharyngeal region.
Identifier: ZFA:0005003
Synonyms: branchial vasculature
Parent terms: is a vasculature; part of cranial vasculature; part of pharyngeal arch
Child terms with annotated genes: aortic arch (44)
